# parathyroid carcinoma

Organism: Mus musculus
Source: Alliance of Genome Resources disease annotations
Evidence codes: IEA electronic annotation

An endocrine gland cancer located in the parathyroid glands located in the neck.

Associated genes (2):
- Cdc73 (cell division cycle 73, Paf1/RNA polymerase II complex component): implicated via orthology, IEA based on CDC73 (Hsa) | marker via orthology, IEA based on CDC73 (Hsa)
- mt-Atp6 (ATP synthase 6, mitochondrial): implicated via orthology, IEA based on ATP6 (Sce)

Identifier: DOID:1540
Synonyms: carcinoma of parathyroid gland; malignant neoplasm of parathyroid gland; malignant neoplasm of the parathyroid; malignant tumor of parathyroid gland; neoplasm of parathyroid gland; parathyroid carcinomas
Parent terms: is a carcinoma; is a Parathyroid Cancer
